# mismatch repair involved in maintenance of fidelity involved in DNA-dependent DNA replication

Organism: Candida albicans SC5314
Source: Gene Ontology annotations
Aspect: biological process
Evidence codes: IEA electronic annotation

A mismatch repair process that corrects errors introduced that ensures the accuracy of DNA replication.

Genes annotated directly (1):
- RNH35 (ribonuclease H2 catalytic subunit): acts upstream of or within, IEA

Identifier: GO:0070716
Parent terms: is a mismatch repair; part of DNA-templated DNA replication maintenance of fidelity
Child terms with annotated genes: ribonucleotide excision repair (1)
